microRNA set: PRNCR1
Species: Homo sapiens
Database: miEAA, NPInter mature

microRNAs (1):
- hsa-miR-211-3p
